# neurodevelopmental disorder with dysmorphic facies and distal limb anomalies

Organism: Homo sapiens
Source: Alliance of Genome Resources disease annotations
Evidence codes: IAGP association of genotype and phenotype; IEA electronic annotation

An autosomal dominant intellectual developmental disorder characterized by developmental delay, intellectual disability, speech delay, postnatal microcephaly, and dysmorphic features that has material basis in heterozygous mutation in the BPTF gene on chromosome 17q24.2.

Associated genes (1):
- BPTF (bromodomain PHD finger transcription factor): implicated via orthology, IEA based on Bptf (Mmu) | implicated, IAGP

Identifier: DOID:0070514
Synonyms: NEDDFL
Parent terms: is a autosomal dominant intellectual developmental disorder
